Clear Cell Sarcoma Of Kidney
Homo sapiens, Harmonizome dataset DisGeNET Gene-Disease Associations

Link: https://www.disgenet.org/browser/0/1/0/C0334488
Set type: disease
Association: gene-disease associations curated from genetic association studies
Measurement: genetic association by data aggregation from genome-wide association and other genetic association studies

Genes (30):
EZH2 CITED1 ABCB1 BCOR OSR1 MDM2 NUTM2E NGFR PAX2 THBS1 SNRPN TERT YWHAE TBC1D9 CCNB3 MAML3 EGFR CDKN1A KIT IRX2 TP53 NUTM2B PAX8 TCF21 IGF2
CCND1 SLC12A9 FOXD1 WT1 SATB2
